PMC2646065__F8
Homo sapiens, Harmonizome dataset PFOCR Pathway Figure Associations 2023

Proposed model involving GSK-3 inhibition and the mTOR pathway to stimulate human Beta-cell growth and proliferation (Pathway Figure Optical Character Recognition, )

Study: PMC2646065
Link: https://pfocr.wikipathways.org/figures/PMC2646065__F8.html
Set type: pathway

Genes (7):
IGF1 IRS1 IRS2 MTOR RHEB TSC1 TSC2
